Organism: Danio rerio
Source: Alliance of Genome Resources curated wild-type expression
Aspect: zebrafish anatomy

Genes expressed here (8):
- arxa (aristaless related homeobox a): (Larval:Day 4, RNA in situ) PMID:22728160
- cdh23 (cadherin related 23): (Hatching:Long-pec, RNA in situ) PMID:22977299; (Pharyngula:Prim-5, RNA in situ) PMID:22977299
- drd2a (dopamine receptor D2a): (Hatching:Long-pec, RNA in situ) PMID:15188433
- drd2b (dopamine receptor D2b): (Hatching:Long-pec, RNA in situ) PMID:15188433; (Pharyngula:Prim-25, RNA in situ) PMID:15188433
- drd2l (dopamine receptor D2 like): (Larval:Day 5, RNA in situ) PMID:15188433; (Pharyngula:Prim-25, RNA in situ) PMID:15188433; 2 more
- fabp1b.2 (fatty acid binding protein 1b, liver, tandem duplicate 2): (Pharyngula:Prim-5, RNA in situ) PMID:19953126; (Pharyngula:Prim-25, RNA in situ) PMID:19953126; 1 more
- st6gal2b (ST6 beta-galactosamide alpha-2,6-sialyltranferase 2b): (Larval:Day 5, RNA in situ) PMID:20855889
- trpc7b (transient receptor potential cation channel, subfamily C, member 7b): (Pharyngula:Prim-5, RNA in situ) PMID:24038627

Further genes annotated to more specific terms (255):
adcyap1a, adcyap1b, adgrl3.1, adipor1a, adipor1b, adipor2, adra2a, adra2c, agrp, alpl, angpt1, anos1a, anos1b, ar, armc9, ascl1a, ascl1b, atp6v0cb, auts2a, auts2b, avp, bpifcl, bsx, cadm1a, cadm1b,
cadm2a, cadm2b, cadm3, cadm4, calb2b, cdh6, cdnf, cfap52, chata, chl1a, cnr1, cntn2, col15a1b, comta, comtb, creb1a, crha, crhb, crhbp, crmp1, cxcl12a, cxcr4a, cyp11a1.1, cyp11a1.2, cyp11c1,
cyp17a1, cyp17a2, cyp19a1b, cyp21a2, dacha, dachb, ddc, dlx1a, dlx2a, dlx5a, dlx6a, dpysl2b, dpysl3, dpysl4, dpysl5a, dpysl5b, dre-let-7h, dre-mir-107, dre-mir-139, dre-mir-153a, dre-mir-221, dre-mir-222, drgx, ednraa, entpd3,
esr1, esr2a, esr2b, fbrs, fbrsl1, fdx1, fdx1b, fezf2, fgf3, fosab, foxd7, foxj1a, foxj1b, gad1b, gad2, gal, gdnfa, gfap, gfod1, gfod2, gfra1a, gfra1b, ghrh, ghrl, ghsra,
ghsrb, gnaq, gnrh3, gper1, gpm6ab, grid2, grin1a, grin2aa, grin2ab, grin2ba, grin2bb, grm1a, grm1b, grm4, grm5a, grm5b, grm7p, grm8a, grm8b, hcn2b, hcrt, hcrtr2, hes4, hrh3, hsd11b2,
hsd3b1, hsd3b2, htr1aa, htr1ab, htr1d, id1, id2a, id2b, id3, id4, isl1a, itgav, kcnk10a, kiss1ra, kiss1rb, kiss2, ldlra, ldlrb, lepr, lrrtm4l1, maoa, mc4r, mchr1a, mchr1b, mdka,
mdkb, mir219.1, mir34a, mir34b, mir92b, mrap2a, mt2, mtbl, mtnr1ba, mtnr1bb, myo10l1, myo5aa, ncam1a, nes, neurog1, nms, nos1, nptx2a, npvf, npy, nr1h3, ntrk2b, nts, ntsr1, nwk,
opn5, opn6a, opn7b, opn7c, opn7d, opn8b, opn8c, opn9, or30bt1, or30bu1, otpa, otpb, oxt, p2rx8, pax6a, pcdh17, pcdh19, pcp4a, pcsk9, pgr, pin1, pink1, pmch, pmchl, pomca,
pou4f1, ppp1r1b, prkcab, prkcbb, prkcg, prl2, prok2, prom1a, prr12a, prr12b, prune2, rab33a, rab33ba, rbfox1, roraa, rpe65b, septin3, septin5a, septin5b, septin8a, septin8b, setd5, slc17a6a, slc25a14, slc25a27,
slc2a3a, slc6a3, slc6a4a, slc6a4b, slco1c1, smim20, spon1b, spred2b, spx, sspo, st8sia2, tac1, tac3a, tac3b, tafa2, tal1, th, th2, tlx3a, tmtopsb, trh, trpv4, ucn1, ucp1, ucp2,
ucp3, valopb, xgb, zbtb18, znf536

Structure: diencephalic nucleus
Brain nucleus part of the diencephalon.
Identifier: ZFA:0001659
Parent terms: is a multi-tissue structure; is a brain nucleus; part of diencephalon
Child terms with annotated genes: central caudal thalamic nucleus (34); diffuse nucleus inferior lobe (35); dorsal accessory optic nucleus (1); lateral hypothalamic nucleus (57); magnocellular superficial pretectal nucleus (7); magnocellular preoptic nucleus (29); periventricular nucleus (75); torus lateralis (41); caudal periventricular hypothalamus (82); caudal thalamic nucleus (7); nucleus subglomerulosis (2); paracommissural nucleus (1); parvocellular superficial pretectal nucleus (6); periventricular nucleus of caudal tuberculum (76); rostral thalamic nucleus (19); suprachiasmatic nucleus (30); tertiary gustatory nucleus (3); ventral accessory optic nucleus (1); paraventricular organ (31); caudal tuberal nucleus (54); central nucleus inferior lobe (12); rostral tuberal nucleus (22); pretectal periventricular nucleus (29); caudal pretectal nucleus (2); central pretectal nucleus (3); dorsal caudal thalamic nucleus (9); subcommissural organ (8); accessory pretectal nucleus (3); nucleus of the medial longitudinal fasciculus synencephalon (24); nucleus of the tract of the postoptic commissure (15); preglomerular nucleus (58); intermediate nucleus (2); parvocellular preoptic nucleus (96); nucleus of the lateral recess (2); nucleus of the posterior recess (6); ventral thalamus nucleus (60); nucleus of the caudal commissure (4)
